Disease: Distal hereditary motor neuropathy type 2
Species: Homo sapiens
Database: Orphanet rare diseases and associated genes
Description: A rare autosomal dominant distal hereditary motor neuropathy characterized by onset of slowly progressive distal limb weakness and atrophy between the second and fifth decades of life. Sensory involvement is typically less pronounced or absent. The severity of the condition is variable, and both lower and upper extremities may be involved.
Identifier: ORPHA:139525
Parent terms: is a Autosomal dominant distal hereditary motor neuropathy

Associated genes (4):
- HSPB8 (heat shock protein family B (small) member 8): disease-causing germline mutation(s), PMID:15122253
- HSPB1 (heat shock protein family B (small) member 1): disease-causing germline mutation(s), PMID:15122254
- FBXO38 (F-box protein 38): disease-causing germline mutation(s), PMID:24207122
- HSPB3 (heat shock protein family B (small) member 3): disease-causing germline mutation(s), PMID:20142617
